Disease: glycoproteinosis
Species: Caenorhabditis elegans
Database: Alliance of Genome Resources disease annotations
Description: A mucolipidosis that is characterized by a deficiency of the enzyme alpha-N -acetyl neuraminidase (sialidase).
Identifier: DOID:3343
Synonyms: cherry red spot myoclonus syndrome; ganglioside sialidase deficiency disease; mucolipidosis type III; pseudo-Hurler disease; pseudo-Hurler diseases; Pseudo Hurler Polydystrophy
Parent terms: is a mucolipidosis; is a carbohydrate metabolic disorder; is a Metabolic Bone Diseases; is a Lysosomal Storage Diseases, Nervous System
Child terms with annotated genes: microvillus inclusion disease (2)
Evidence codes: IEA electronic annotation

Associated genes (1):
- cup-5 (Polycystin cation channel PKD1/PKD2 domain-containing protein): implicated via orthology, IEA based on MCOLN1 (Hsa), Trpml (Dme)

Further genes annotated to more specific terms (2):
cdc-42, hum-2
